Organism: Escherichia coli K-12
Source: Gene Ontology annotations
Aspect: biological process
Evidence codes: EXP inferred from experiment; IBA biological aspect of ancestor; IDA direct assay; IEA electronic annotation; IGI genetic interaction; IMP mutant phenotype

Genes annotated directly (4):
- tcyJ (cystine ABC transporter periplasmic binding protein): acts upstream of or within, IDA PMID:25139244; EXP PMID:26350134; IDA PMID:26350134; IDA PMID:8450713
- tcyN (cystine ABC transporter ATP binding subunit): acts upstream of or within, IDA PMID:25139244; IDA PMID:26350134
- tcyP (cystine/sulfocysteine:cation symporter): acts upstream of or within, IDA PMID:25139244; IMP PMID:25139244; EXP PMID:26350134; IDA PMID:26350134
- tcyL (cystine ABC transporter membrane subunit): acts upstream of or within, IDA PMID:25139244; IDA PMID:26350134; IGI with EcoCyc:G6934 PMID:26350134 | involved in, IBA

Complexes and other annotated entities (1):
- L-cystine ABC transporter complex: involved in, IEA

GO term: L-cystine transport
The directed movement of L-cystine (also known as dicysteine) into, out of or within a cell, or between cells, by means of some agent such as a transporter or pore.
Identifier: GO:0015811
Parent terms: is a sulfur amino acid transport; is a neutral amino acid transport; is a L-amino acid transport; is a modified amino acid transport
